# anterior visceral endoderm cell migration

Organism: Rattus norvegicus
Source: Gene Ontology annotations
Aspect: biological process
Evidence codes: ISO sequence orthology

The orderly movement of an anterior visceral endoderm cell from one site to another.

Genes annotated directly (1):
- Prickle1 (prickle planar cell polarity protein 1): involved in, ISO

Identifier: GO:1905070
Parent terms: is a cell migration
